Organism: Mus musculus
Source: Alliance of Genome Resources disease annotations
Evidence codes: IEA electronic annotation

Associated genes (54):
- Ctla4 (cytotoxic T-lymphocyte-associated protein 4): implicated via orthology, IEA based on CTLA4 (Hsa)
- H2-M10.2 (histocompatibility 2, M region locus 10.2): implicated via orthology, IEA based on HLA-B (Hsa)
- Cfhr4 (complement factor H-related 4): implicated via orthology, IEA based on CFH (Hsa)
- Ccr5 (C-C motif chemokine receptor 5): implicated via orthology, IEA based on CCR5 (Hsa)
- Ifna1 (interferon alpha 1): implicated via orthology, IEA based on IFNA17 (Hsa)
- Ifna16 (interferon alpha 16): implicated via orthology, IEA based on IFNA17 (Hsa)
- Ifna4 (interferon alpha 4): implicated via orthology, IEA based on IFNA17 (Hsa)
- Cma1 (chymase 1, mast cell): implicated via orthology, IEA based on CMA1 (Hsa)
- H2-Ab1 (histocompatibility 2, class II antigen A, beta 1): implicated via orthology, IEA based on HLA-DQB1 (Hsa)
- Ifna14 (interferon alpha 14): implicated via orthology, IEA based on IFNA17 (Hsa)
- H2-T23 (histocompatibility 2, T region locus 23): implicated via orthology, IEA based on HLA-B (Hsa)
- Cfh (complement component factor h): implicated via orthology, IEA based on CFH (Hsa)
- H2-K1 (histocompatibility 2, K1, K region): implicated via orthology, IEA based on HLA-B (Hsa)
- Ifna12 (interferon alpha 12): implicated via orthology, IEA based on IFNA17 (Hsa)
- Chit1 (chitinase 1): marker via orthology, IEA based on CHIT1 (Hsa)
- Ifna6 (interferon alpha 6): implicated via orthology, IEA based on IFNA17 (Hsa)
- Ccl17 (C-C motif chemokine ligand 17): marker via orthology, IEA based on CCL17 (Hsa)
- Ifna11 (interferon alpha 11): implicated via orthology, IEA based on IFNA17 (Hsa)
- H2-M10.4 (histocompatibility 2, M region locus 10.4): implicated via orthology, IEA based on HLA-B (Hsa)
- H2-Q6 (histocompatibility 2, Q region locus 6): implicated via orthology, IEA based on HLA-B (Hsa)
- Il23r (interleukin 23 receptor): implicated via orthology, IEA based on IL23R (Hsa)
- Ace (angiotensin I converting enzyme): implicated via orthology, IEA based on ACE (Hsa)
- H2-L (histocompatibility 2, D region locus L): implicated via orthology, IEA based on HLA-B (Hsa)
- Ifnab (interferon alpha B): implicated via orthology, IEA based on IFNA17 (Hsa)
- Cdkn1a (cyclin dependent kinase inhibitor 1A): marker via orthology, IEA based on CDKN1A (Hsa)
- Ifna13 (interferon alpha 13): implicated via orthology, IEA based on IFNA17 (Hsa)
- H2-M2 (histocompatibility 2, M region locus 2): implicated via orthology, IEA based on HLA-B (Hsa)
- Cd14 (CD14 antigen): marker via orthology, IEA based on CD14 (Hsa) | implicated via orthology, IEA based on CD14 (Hsa)
- H2-D1 (histocompatibility 2, D region locus 1): implicated via orthology, IEA based on HLA-B (Hsa)
- Ifna2 (interferon alpha 2): implicated via orthology, IEA based on IFNA17 (Hsa)
- H2-Q4 (histocompatibility 2, Q region locus 4): implicated via orthology, IEA based on HLA-B (Hsa)
- Ifna15 (interferon alpha 15): implicated via orthology, IEA based on IFNA17 (Hsa)
- H2-Q1 (histocompatibility 2, Q region locus 1): implicated via orthology, IEA based on HLA-B (Hsa)
- H2-Q8 (histocompatibility 2, Q region locus 8): implicated via orthology, IEA based on HLA-B (Hsa)
- Il18 (interleukin 18): marker via orthology, IEA based on IL18 (Hsa)
- Ptgs2 (prostaglandin-endoperoxide synthase 2): marker via orthology, IEA based on PTGS2 (Hsa) | implicated via orthology, IEA based on PTGS2 (Hsa)
- Ifna9 (interferon alpha 9): implicated via orthology, IEA based on IFNA17 (Hsa)
- Agtr1a (angiotensin II receptor, type 1a): implicated via orthology, IEA based on AGTR1 (Hsa)
- H2-Eb2 (histocompatibility 2, class II antigen E beta2): implicated via orthology, IEA based on HLA-DRB1 (Hsa)
- H2-Q10 (histocompatibility 2, Q region locus 10): implicated via orthology, IEA based on HLA-B (Hsa)
- H2-M3 (histocompatibility 2, M region locus 3): implicated via orthology, IEA based on HLA-B (Hsa)
- Ifna7 (interferon alpha 7): implicated via orthology, IEA based on IFNA17 (Hsa)
- H2-Q2 (histocompatibility 2, Q region locus 2): implicated via orthology, IEA based on HLA-B (Hsa)
- H2-M10.1 (histocompatibility 2, M region locus 10.1): implicated via orthology, IEA based on HLA-B (Hsa)
- Ccr2 (C-C motif chemokine receptor 2): implicated via orthology, IEA based on CCR2 (Hsa)
- Hp (haptoglobin): marker via orthology, IEA based on HP (Hsa)
- Ctss (cathepsin S): marker via orthology, IEA based on CTSS (Hsa)
- H2-Q7 (histocompatibility 2, Q region locus 7): implicated via orthology, IEA based on HLA-B (Hsa)
- Sftpd (surfactant associated protein D): marker via orthology, IEA based on SFTPD (Hsa)
- Slc11a1 (solute carrier family 11 (proton-coupled divalent metal ion transporters), member 1): implicated via orthology, IEA based on SLC11A1 (Hsa)
- Agtr1b (angiotensin II receptor, type 1b): implicated via orthology, IEA based on AGTR1 (Hsa)
- H2-Eb1 (histocompatibility 2, class II antigen E beta): implicated via orthology, IEA based on HLA-DRB1 (Hsa)
- Btnl2 (butyrophilin-like 2): implicated via orthology, IEA based on BTNL2 (Hsa)
- Ifna5 (interferon alpha 5): implicated via orthology, IEA based on IFNA17 (Hsa)

Further genes annotated to more specific terms (44):
Abo, Ada, Bdnf, C3, Ccl19, Ccl5, Ccr7, Cftr, Chi3l1, Crp, Cxcl10, Cxcl11, Cxcl5, Cxcl9, Cxcr3, Cyba, Defb1, Defb3, Defb4, Defb5, Defb6, Defb7, Defb8, Egr1, Gc,
Hmox1, Il15, Il18r1, Il1rn, Lta, Muc1, Ngf, Nod2, Nos2, Nr3c1, Ntf3, Ntrk1, Sftpa1, Tgfb1, Tlr2, Tnc, Tnf, Tnfrsf1b, Vip

Disease: sarcoidosis
A hypersensitivity reaction type IV disease characterized by the growth of collections of inflammatory cells (granulomas) in multiple organs.
Identifier: DOID:11335
Synonyms: Besnier Boeck disease; Besnier Boeck Schaumann Syndrome; Boeck's Disease; Boeck's Sarcoid; Boeck Disease; Boeck Sarcoid
Parent terms: is a lymphoproliferative syndrome; is a hypersensitivity reaction type IV disease
Child terms with annotated genes: uveoparotid fever (2); pulmonary sarcoidosis (48); Early-Onset Sarcoidosis (1)
